microRNA set: DNA-(apurinic or apyrimidinic site) endonuclease activity (GO:0003906)
Species: Rattus norvegicus
Database: miEAA, GO Annotations indirect mature

microRNAs (1):
rno-let-7d-3p
